# mitochondrial ribosome

Organism: Aspergillus nidulans FGSC A4
Source: Gene Ontology annotations
Aspect: cellular component
Evidence codes: IEA electronic annotation

A ribosome found in the mitochondrion of a eukaryotic cell; contains a characteristic set of proteins distinct from those of cytosolic ribosomes.

Genes annotated directly (2):
- ANIA_06297 (cytochrome c oxidase assembly protein): located in, IEA
- mrpl4 (mitochondrial 54S ribosomal protein uL29m): located in, IEA

Further genes annotated to more specific terms (50):
ANIA_05978 ANIA_03649 ANIA_06039 ANIA_03458 ANIA_02949 ANIA_00142 ANIA_02057 ANIA_10161 ANIA_00116 ANIA_10091 ANIA_01770 ANIA_03173 ANIA_01636 ANIA_07449 ANIA_04611 ANIA_05164 ANIA_08225 ANIA_01970 ANIA_06904 ANIA_06843 ANIA_04308 ANIA_01393 ANIA_00470 ANIA_10922 ANIA_07699
ANIA_07701 ANIA_04251 ANIA_03635 ANIA_03744 ANIA_00123 ANIA_08794 ANIA_01095 ANIA_06146 ANIA_03595 ANIA_02906 ANIA_06376 ANIA_04730 ANIA_06564 ANIA_04468 ANIA_08256 ANIA_00476 ANIA_02268 ANIA_01954 ANIA_06302 ANIA_11230 rsm25 ANIA_04613 ANIA_09469 ANIA_05203 ANIA_01348

Identifier: GO:0005761
Parent terms: is a organellar ribosome; part of mitochondrial matrix
Child terms with annotated genes: mitochondrial large ribosomal subunit (30); mitochondrial small ribosomal subunit (21)
